Organism: Homo sapiens
Source: DisGeNET, all sources
Class: Neoplastic Process

Score 0.1 to 0.3 (3):
- ERBB2 (erb-b2 receptor tyrosine kinase 2)
- KRAS (KRas proto-oncogene, GTPase)
- TP53 (tumor protein p53)

Score below 0.1, mostly text-mined (364):
CYP1A1, VEGFA, IL6, EGFR, HIF1A, PIK3CA, PIK3CB, PIK3CD, PIK3CG, SGCB, AKT1, CCK, EPHB2, MAPK1, TNF, BCL2, CD44, CLIC1, CTNNB1, EZH2, GSTM1, MMP2, MMP9, OGG1, CD274,
APOB, CASP8, IDH1, PTEN, UQCRFS1, ZFX, PSCA, RIPK1, RALBP1, WIF1, ABCG8, MIR143, APC, BIRC3, BMI1, CDKN2A, CEACAM5, CRP, CCN2, CYP1B1, CYP7A1, DCC, DUSP1, ERBB3, GABPA,
GLI1, SFN, GSTT1, HLA-A, MYC, NFE2L2, PGF, ABCB1, SERPINB5, PIM1, PKM, MAPK3, PTGS2, SPOCK1, STAT3, TGFB1, TLR2, TLR4, TPT1, VIM, PROM1, PPIG, KEAP1, KRR1, TBC1D9,
PHLPP1, SSBP2, DKK3, HPGDS, STOML2, SYTL2, MEG3, AFAP1-AS1, MALAT1, MIR145, MIR146B, TPTE2P1, MINCR, H3P10, NAT2, ACTB, ADRA2A, ADRB3, GRK2, JAG1, AGT, AKT2, ALB, ALCAM, ALDH1A1,
ANXA2, BIRC2, APRT, FAS, FASLG, ATP5F1B, AXL, B2M, BDNF, BRAF, CA9, CALM1, CALM2, CALM3, CCKAR, KRIT1, CCNB1, CDC25A, CDK2, CDK6, CDKN1A, CDKN1C, CDO1, CDX2, CETP,
CCR5, CCR7, CLDN7, CR1, CSF3, CYP17A1, DNMT1, TYMP, EGF, EIF4E, EMP3, STOM, ERCC2, ESR1, FKTN, FEN1, FGF3, VEGFD, FOXL1, FOXM1, FLNC, GATA6, GCNT2, GPC3, GOT1,
GSTM3, GSTP1, HDAC1, HDGF, HGF, HK2, HLA-B, HLA-C, HSP90AA1, HSPD1, IL10, IL11, ITGA6, EIF6, JAK2, KPNA2, KRT19, STMN1, LASP1, LDHA, LEP, LEPR, LIFR, LPP, TACSTD2,
EPCAM, SMAD3, MBD1, MCM2, MDM4, MFAP1, MGMT, MIF, MLH1, MPG, ABCC1, MSH2, MSH3, MT-CO2, MTHFR, MUC2, MYBL2, CEACAM6, NME1, NOS2, NT5E, NTRK2, PA2G4, PC, PDK1,
PGK1, PGR, PHB1, PIN1, PKLR, PML, POLG, POU5F1, PPP1R10, PRKCE, MAPK8, PSAP, PVT1, RNASEL, ROCK1, RPL6, S100A8, CCL18, CXCL12, MAP2K4, SFRP4, SHBG, SHH, HLTF, SNAI1,
SNCG, SOD3, SREBF1, SST, SULT2B1, TAC1, TACR1, TAGLN, TCF12, TERT, TGFBR2, TGM2, THBS1, TIMP1, TIMP2, TP53BP2, TP73, TPD52, TRAF3, TRO, UCP2, VDR, VEGFC, VLDLR, BEST1,
XPC, XRCC1, ZBTB16, ST8SIA4, HMGA2, AXIN2, BAP1, SOCS1, EIF3D, CFLAR, SPHK1, MBD2, SKAP2, CLDN1, IL32, CYP7B1, SCAMP1, CROCC, FAM30A, SCO2, ABCB6, HIPK3, DLC1, NDRG1, YAP1,
CIB2, HTATIP2, OLFM4, TRIM31, RASSF1, NEDD4L, BRD4, ELP5, CIZ1, ABI3BP, TENM4, GNL3, PLEK2, LATS2, NOX1, FOXP1, BBC3, DKK2, UHRF1, PLCE1, CLDN18, CYP39A1, UBR5, HSD17B7, NLK,
WWOX, DLL4, RRN3, NSUN2, RNF125, PBRM1, TENM3, EIF5A2, TMPRSS4, TWNK, SLC12A9, SEMA6A, ACE2, FSD1, SLC25A22, CAMKMT, CPEB4, PDCD1LG2, CLPTM1L, ARHGAP24, FSD1L, AKT1S1, TPTE2, CYTOR, NEK7,
CREBRF, NMRAL2P, MACC1, LINC01194, MIR136, MIR182, MIR19A, MIR206, MIR223, MIR27A, MIR29C, MIR30A, MIR30D, MIR31, MIR33A, MIR34A, MIR342, MIR370, MIR372, MIR433, SNORA21, POU5F1P3, MNX1-AS1, POU5F1P4, UCA1,
SNORA74B, MIR33B, MIR421, MIR570, MIR663A, MUC5B, MIR765, HOTAIR, LINC01133, COMMD3-BMI1, LINC-ROR, NPTN-IT1, IATPR, GCASPC

Disease: Stage IIA Gallbladder Cancer AJCC v8
UMLS: C4525300
